GO term: inositol-5-diphosphate-1,2,3,4,6-pentakisphosphate diphosphatase activity
Species: Mus musculus
Database: Gene Ontology annotations
Description: Catalysis of the reaction: 5-diphospho-1D-myo-inositol 1,2,3,4,6-pentakisphosphate + H2O = 1D-myo-inositol 1,2,3,4,5,6-hexakisphosphate + phosphate + H+.
Identifier: GO:0052845
Parent terms: is a inositol diphosphate pentakisphosphate diphosphatase activity
Aspect: molecular function
Evidence codes: EXP inferred from experiment; IBA biological aspect of ancestor; IDA direct assay; IEA electronic annotation; ISO sequence orthology

Genes annotated directly (4):
- Nudt10 (nudix hydrolase 10): enables, IDA PMID:12689335; IBA; ISO
- Nudt11 (nudix hydrolase 11): enables, IDA PMID:12689335; IBA; ISO
- Nudt3 (nudix hydrolase 3): enables, EXP PMID:15212765; IBA; ISO; IEA
- Nudt4 (nudix hydrolase 4): enables, IBA; IEA
